MP_ABNORMAL_URETEROVESICAL_JUNCTION_MORPHOLOGY
Mus musculus, MSigDB 2026.2.Mm, Mammalian Phenotype Ontology

any structural anomaly of the valve-like structure found at the site of entry of the ureter into the urinary bladder, normally displays an oblique angulation through the detrusor to avoid reflux of urine up the ureters and the kidney

Exact source: MP:0011488

Members (5):
Agtr2, Aqp2, Bmp4, Nfia, Upk3a
